enterovirus D68: curated Gene Ontology annotations
Source: UniProt-GOA
Evidence codes: EXP inferred from experiment; IC inferred by curator; IDA direct assay; ISS sequence or structural similarity

symbiont-mediated suppression of host cytoplasmic pattern recognition receptor signaling pathway (biological process, GO:0039537)
- Q68T42 (Genome polyprotein): involved in, IDA PMID:37125923

cysteine-type endopeptidase activity (molecular function, GO:0004197)
- Q68T42: enables, IDA (has input UniProtKB:Q9C000; part of obsolete positive regulation by symbiont of host inflammatory response) PMID:33410748

protein sequestering activity (molecular function, GO:0140311)
- Q68T42: enables, IDA (part of symbiont-mediated suppression of host cytoplasmic pattern recognition receptor signaling pathway; occurs in cytoplasm; has input UniProtKB:Q92985-4) PMID:37125923

ribonucleoside triphosphate phosphatase activity (molecular function, GO:0017111)
- Q68T42: enables, ISS

cytoplasm (cellular component, GO:0005737)
- Q68T42: is active in, IC PMID:37125923

host cell cytoplasm (cellular component, GO:0030430)
- Q68T42: located in, EXP PMID:40396757; located in, ISS

host cell mitochondrion (cellular component, GO:0033650)
- Q68T42: located in, EXP PMID:40042308

host cell nucleus (cellular component, GO:0042025)
- Q68T42: located in, ISS
